Disease: NEURODEVELOPMENTAL DISORDER WITH DYSMORPHIC FACIES AND SKELETAL AND BRAIN ABNORMALITIES
Species: Rattus norvegicus
Database: Rat Genome Database disease ontology annotations
Description: This disease is a multisystemic developmental disorder characterized by feeding difficulties, poor overall growth, and global developmental delay with moderate to severely impaired intellectual development and poor or absent speech. Affected individuals have dysmorphic facial features and skeletal defects, mainly affecting the distal extremities.
Identifier: DOID:9001294
Synonyms: NEDDFSB
Parent terms: is a bone disease; is a Facies; is a Neurodevelopmental Disorders; is a brain disease
Evidence codes: ISO sequence orthology

Genes annotated directly (1):
- Hnrnpr (heterogeneous nuclear ribonucleoprotein R): ISO from OMIM; ISO from ClinVar PMID:25741868
